GO term: prevention of polyspermy
Species: Danio rerio
Database: Gene Ontology annotations
Description: The negative regulation of fertilization process that takes place as part of egg activation, ensuring that only a single sperm fertilizes the egg.
Identifier: GO:0060468
Synonyms: negative regulation of fertilization involved in egg activation; polyspermy block
Parent terms: is a negative regulation of fertilization; part of egg activation
Child terms with annotated genes: cortical granule exocytosis (1)
Aspect: biological process
Evidence codes: IBA biological aspect of ancestor

Genes annotated directly: involved in, IBA (5):
zp2.6, zp2.5, zp2.1, zp2.3, si:zfos-1505d6.3

Further genes annotated to more specific terms (1):
- dchs1b (dachsous cadherin-related 1b)
